Disease: Primary HIV infection
Species: Homo sapiens
Database: DisGeNET, all sources
UMLS: C1142553
Class: Disease or Syndrome

Score below 0.1, mostly text-mined (38):
AGRP KLRC2 ARTN CD9 CD14 CCR5 CSF2 ENPEP FCGR2A FCGR2B GZMK HMOX1 HP IFNA1 IFNA13 IL1RN IL2RA IL6ST IL7R IL15 IRF1 ISG20 KIR3DS1 KLRC1 GNE
CXCL11 TIA1 TNF CXCR4 FCGR2C LRPPRC TMED2 TPPP CHP1 CD274 HAVCR2 NRSN1 H3P19
